negative regulation of circadian rhythm
Bos taurus, Gene Ontology annotations

Any process that stops, prevents, or reduces the frequency, rate or extent of a circadian rhythm behavior.

Identifier: GO:0042754
Synonyms: down regulation of circadian rhythm; down-regulation of circadian rhythm; downregulation of circadian rhythm
Parent terms: is a regulation of circadian rhythm; is a negative regulation of biological process
Regulates: negatively regulates circadian rhythm
Aspect: biological process
Evidence codes: IEA electronic annotation

Genes annotated directly: involved in, IEA (6):
CIPC, CRY1, CRY2, PIWIL2, SFPQ, SIN3A
